GO term: secondary palate development
Species: Canis lupus familiaris
Database: Gene Ontology annotations
Description: The biological process whose specific outcome is the progression of the secondary palate from an initial condition to its mature state. This process begins with the formation of the structure and ends with the mature structure. The secondary palate is the part of the palate formed from the fusion of the two palatine shelves, extensions of the maxillary prominences.
Identifier: GO:0062009
Parent terms: is a roof of mouth development
Child terms with annotated genes: hard palate development (2); soft palate development (2)
Aspect: biological process
Evidence codes: IEA electronic annotation

Genes annotated directly: involved in, IEA (9):
CHD7, LRRC32, SMAD4, TGFB2, TGFBR2, WNT11, WNT3A, WNT5A, WNT8A

Further genes annotated to more specific terms (2):
- SOX11 (SRY-box transcription factor 11)
- FOXE1 (forkhead box E1)
